Relations of Homo sapiens PECR in MSigDB transcription factor motif sets, through Pathway Commons

PECR has its expression controlled by LHX3; PAX4; PRRX2; VSX1.